Organism: Homo sapiens
Source: ChEA3 tissue library, heart
Content: genes co-expressed with the factor in samples of this tissue

Co-expressed genes (300):
MESP2, SHISAL2B, LHX1, CER1, ZAP70, MIR9-1HG, TBX6, NOTUM, MIXL1, SP5, WNT3A, DLL3, NTS, EVX1, FGF17, DKK4, HMX1, GRP, GSC, TNS4, MEPE, MESP1, WNT8A, MSGN1, ZIC2,
TMPRSS11E, TBXT, CA2, RIPPLY2, LZTS1, TAGLN3, CYP26A1, APLNR, HPDL, CDX4, ARHGAP40, GAPDHP37, GAL, GLIPR1L1, GAPDHP46, CHGA, SNAI1, NCAN, KCNF1, MMP9, RFPL2, CTD-2311M21.2, VRTN, DUSP4, GAPDHP44,
DLX2, FZD10, CNTNAP2, ZIC3, CNGA4, RP11-40A7.2, RP11-44N17.1, KRT16P1, KCNK5, ADRA2C, TCF7, TUBB2B, PRR23D1, DRD5, DISP3, GAPDHP63, CORO2A, GAD1, SPATA16, GAPDHP29, EMX1, CDX1, KRT16P3, KCNK17, RRP9,
NODAL, PSKH2, PYDC1, KIF21B, SFN, NUDT15, SLC35F3, BARX1, COL9A2, MAGEB17, AC019097.7, LIMD2, OTX2, P3H2, GNG4, TGIF1, FGF4, KRT16P2, BCL2L12, NR0B1, CDX2, TNFRSF11A, CAPG, PDE6G, PROKR1,
OR52A1, MSX1, C1orf94, SMIM24, RPSAP53, KCNG1, EBI3, SLC32A1, PLSCR2, LGALS7B, RAB17, LLNLF-173C4.2, GRM4, CDC20P1, SP7, NKX1-2, HSPA8P8, TRBC2, TUBB2A, UNC93B6, TMEM132D, RASSF10, TMPRSS2, FOXA3, AC018738.2,
PREX1, OCIAD2, CD1D, VAX1, CRYBB1, ETV4, CTB-147C22.3, STX3, ZNF165, WNT3, KIF5C, LTB, HAS2, SOX14, UPP1, SOX17, RP11-147K6.2, CNTFR, TUBB8B, NPM1P9, F2RL1, TUBB3, FKBP1B, RPLP0, SYT5,
C4orf50, RPL5P8, GBX2, DRC7, ARL14, UBE2SP2, GYPB, HLA-G, NECAB2, SOCS1, EPHA1, GRIK3, SEMG1, RAB25, ITPRIPL1, LSR, APOC1, PKM, RAB38, HHIPL2, KCNQ2, RTBDN, ZFP42, MNX1, CDC20,
HMGA1, PLAU, RNASEH2A, TTC9, RPL29P2, PSRC1, VGF, GMPSP1, RPSA, RPS18, RP4-765C7.2, SALL4, RBP1, INA, SSC4D, SUSD3, GPR143, AUNIP, NUDT10, KDF1, FBL, CLDN7, RCE1, PRR23D2, CRABP2,
SLC25A13, SLC7A10, PRELID1P1, ST8SIA3, FSCN1, PTPRN, TEDC2, MMP13, GALE, ABRACL, EPHX3, SAMD3, PALM3, PKMYT1, POU2F3, COL6A4P2, AP1M2, STMN4, ADGRB1, SLC5A6, ALYREF, UTP18, NUDT1, ROR2, SNRPB,
PPM1H, GRIK4, ZNF581, MATN4, SPINT1, PIMREG, LSM2, SERPINB9, NGEF, SEMA3E, MIS18A, GALNT14, LGR5, SAMD11, PKP3, RPSAP11, CENPH, FZD7, CDCA4, ODAD2, B3GAT1, DUSP5, CLDN3, EEF1A1, FUOM,
KCNH8, PPP2R2C, CDK5R1, CDCA8, ACTG1, TRPC5, GAPDHP65, HAUS1, CTC-458A3.1, L1CAM, HMGA1P1, SYNDIG1L, ORAI1, TMEM216, ST14, SHMT1, SNRPD1, GARIN1B, NLE1, SNCB, LOC102724560, GRHL3, CENPV, PYCARD, GAL3ST1,
EPCAM, FGFR4, RP11-169K16.8, PAEP, RAX, DPEP3, BAIAP3, CLMB, KLC3, HCRTR2, RP11-34P13.15, ZWINT, ADA, INAVA, HS3ST3A1, STEAP1B, MYO19, SPANXC, PRSS8, UBE2C, DENND1C, SLC5A9, AC079250.1, WFDC2, CCNB1

Transcription factor: EOMES (eomesodermin)
